# ribonucleoprotein complex localization (GO:0071166)

Organism: Mus musculus
Source: miEAA, GO Annotations indirect mature

microRNAs (7):
mmu-miR-129-1-3p mmu-miR-129-2-3p mmu-miR-1892 mmu-miR-1896 mmu-miR-335-3p mmu-miR-3961 mmu-miR-5120
